Organism: Homo sapiens
Source: miEAA, GO Annotations indirect mature

microRNAs (125):
- hsa-miR-34c-5p
- hsa-miR-548ap-5p
- hsa-miR-5197-5p
- hsa-miR-6741-3p
- hsa-miR-6754-5p
- hsa-miR-20b-3p
- hsa-miR-545-3p
- hsa-miR-4695-3p
- hsa-miR-616-3p
- hsa-miR-1306-3p
- hsa-miR-548d-5p
- hsa-miR-138-5p
- hsa-miR-4284
- hsa-miR-548h-5p
- hsa-miR-548ak
- hsa-miR-548w
- hsa-miR-145-5p
- hsa-miR-155-5p
- hsa-miR-130b-3p
- hsa-miR-4638-5p
- hsa-miR-15b-5p
- hsa-miR-3652
- hsa-miR-367-5p
- hsa-miR-29a-3p
- hsa-miR-548a-5p
- hsa-miR-548b-5p
- hsa-miR-6821-3p
- hsa-miR-320a-3p
- hsa-miR-513b-3p
- hsa-miR-548ae-5p
- hsa-miR-640
- hsa-miR-548bb-5p
- hsa-miR-483-3p
- hsa-miR-503-5p
- hsa-miR-216a-5p
- hsa-miR-711
- hsa-miR-1321
- hsa-miR-4430
- hsa-miR-548aq-5p
- hsa-miR-193b-3p
- hsa-miR-3139
- hsa-miR-744-3p
- hsa-miR-548i
- hsa-miR-206
- hsa-miR-130a-3p
- hsa-miR-4270
- hsa-miR-454-3p
- hsa-miR-449a
- hsa-miR-1909-3p
- hsa-miR-195-5p
- hsa-miR-3622b-5p
- hsa-miR-497-5p
- hsa-miR-324-5p
- hsa-miR-613
- hsa-miR-15b-3p
- hsa-miR-4739
- hsa-miR-25-3p
- hsa-miR-3194-3p
- hsa-miR-28-5p
- hsa-miR-766-3p
- hsa-miR-449b-5p
- hsa-miR-301a-3p
- hsa-miR-3666
- hsa-miR-548j-5p
- hsa-miR-106a-3p
- hsa-miR-708-5p
- hsa-miR-6836-5p
- hsa-let-7b-5p
- hsa-miR-1-5p
- hsa-miR-124-3p
- hsa-miR-122-5p
- hsa-miR-548as-5p
- hsa-miR-6501-5p
- hsa-miR-3714
- hsa-miR-1471
- hsa-miR-3973
- hsa-miR-548ab
- hsa-miR-548au-5p
- hsa-miR-3137
- hsa-miR-548am-5p
- hsa-miR-4756-5p
- hsa-miR-548c-5p
- hsa-miR-548y
- hsa-miR-1307-3p
- hsa-miR-378a-5p
- hsa-miR-764
- hsa-miR-125a-3p
- hsa-miR-6132
- hsa-miR-506-3p
- hsa-miR-302a-3p
- hsa-miR-6878-3p
- hsa-miR-548ar-5p
- hsa-miR-559
- hsa-miR-24-3p
- hsa-miR-301b-3p
- hsa-miR-34b-3p
- hsa-miR-6790-3p
- hsa-miR-3910
- hsa-miR-1-3p
- hsa-miR-216b-5p
- hsa-miR-3135b
- hsa-miR-27b-3p
- hsa-miR-3934-5p
- hsa-miR-4295
- hsa-miR-6805-3p
- hsa-miR-34b-5p
- hsa-miR-6722-3p
- hsa-miR-4441
- hsa-miR-548o-5p
- hsa-miR-486-5p
- hsa-miR-7106-5p
- hsa-miR-548ad-5p
- hsa-miR-765
- hsa-miR-34a-5p
- hsa-miR-16-5p
- hsa-miR-1267
- hsa-miR-431-5p
- hsa-miR-539-5p
- hsa-miR-4423-5p
- hsa-miR-424-5p
- hsa-miR-548ay-5p
- hsa-miR-504-3p
- hsa-miR-218-5p
- hsa-miR-615-3p
- hsa-miR-5691

microRNA set: cyclin D3-CDK4 complex (GO:0097130)
